Disease: familial periodic paralysis
Species: Xenopus tropicalis
Database: Alliance of Genome Resources disease annotations
Description: A metal metabolism disorder that is characterized by episodes of muscle paralysis in which the affected muscles become flaccid and the deep tendon reflexes disappear. Between the episodes the affected muscles usually work normally, and that are caused by mutations in genes involved in the sodium and calcium channels in nerve cells.
Identifier: DOID:1029
Synonyms: familial periodic paralyses; normokalemic periodic paralyses; normokalemic periodic paralysis
Parent terms: is a muscular disease; is a metal metabolism disorder
Child terms with annotated genes: hyperkalemic periodic paralysis (1); hypokalemic periodic paralysis (8)
Evidence codes: IEA electronic annotation

Associated genes (1):
- kcnj2 (potassium inwardly rectifying channel subfamily J member 2): implicated via orthology, IEA based on KCNJ2 (Hsa)

Further genes annotated to more specific terms (8):
- cacna1s (calcium channel, voltage-dependent, L type, alpha 1S subunit)
- kcne3 (potassium channel, voltage gated subfamily E regulatory beta subunit 3)
- scn4a (sodium channel, voltage gated, type IV alpha subunit)
- scnn1a (sodium channel, non voltage gated 1 alpha subunit)
- scnn1b (sodium channel, non voltage gated 1 beta subunit)
- scnn1d (sodium channel, non voltage gated 1 delta subunit)
- scnn1g (sodium channel, non voltage gated 1 gamma subunit)
- tubb1 (tubulin beta 1 class VI)
